Compound: adenosine
Species: Homo sapiens
Database: Probes & Drugs

Targets (13):
- ADORA1 (adenosine A1 receptor): biochemical pActivity 5.49
- ADORA2A (adenosine A2a receptor): biochemical pActivity 5.34
- AMPC: biochemical pActivity 4.05
- CYP3A4 (cytochrome P450 family 3 subfamily A member 4): biochemical pActivity 4.9
- HIF1A (hypoxia inducible factor 1 subunit alpha): biochemical pActivity 5.6
- HTT (huntingtin): biochemical pActivity 5.9
- KMT2A (lysine methyltransferase 2A): biochemical pActivity 4.95
- LMNA (lamin A/C): biochemical pActivity 5.03
- MAPK1 (mitogen-activated protein kinase 1): biochemical pActivity 4.65
- MEN1 (menin 1): biochemical pActivity 4.95
- PDPK1 (3-phosphoinositide dependent protein kinase 1): biochemical pActivity 4.7
- RORC (RAR related orphan receptor C): biochemical pActivity 4.88
- RXFP1 (relaxin family peptide receptor 1): biochemical pActivity 4.85
